Organism: Rattus norvegicus
Source: miEAA, GO Annotations indirect mature

microRNAs (1):
rno-miR-135a-5p

microRNA set: costamere (GO:0043034)
